# learned vocalization behavior

Organism: Macaca mulatta
Source: Gene Ontology annotations
Aspect: biological process
Evidence codes: IEA electronic annotation

A vocalization behavior that is the result of learning.

Genes annotated directly (2):
- NEUROG1 (neurogenin 1): involved in, IEA
- TIFAB (TIFA inhibitor): involved in, IEA

Identifier: GO:0098583
Parent terms: is a vocalization behavior; is a learned vocalization behavior or vocal learning
